Gene list: Nrf-1
Species: Homo sapiens
Database: Harmonizome dataset MotifMap Predicted Transcription Factor Targets
Set type: transcription factor
Association: target gene-transcription factor associations predicted using known transcription factor binding site motifs
Measurement: association by computational motif search

Genes (1160):
ADAM9, MIB1, AIMP2, CCDC177, TULP3, UBLCP1, DDX27, KIFC1, DNAJC5, MGST3, UTP23, SNRNP35, TEX101, PGS1, FBRS, COQ8A, RBBP4, SMAD4, SLC35A5, PPP4R4, STT3B, ARHGEF15, GPAA1, ACAD10, ZC2HC1C,
WDR20, POFUT4, GSTZ1, KHDRBS1, ZFYVE27, PHB2, AMD1, FCHO2, TRAPPC5, POLR3B, FBXL15, ABI2, NTRK2, ZNF667-AS1, ZMIZ1, POLR2B, SNORA14B, TRO, CFAP52, FUS, ADCK5, CKLF, SRPK3, TUBGCP4, CXXC1,
H1-2, IRX6, RENBP, DBI, ZDHHC16, GTPBP10, HOXC13, MEI1, TMEM254, SLC3A2, UNG, TTLL4, THNSL1, LRRC46, RADX, GLIPR1L2, DNM3, RPS12, ZBTB43, CC2D1A, SS18L2, BSN, MYH7B, MIR4665, NAGK,
ICAM3, PDP2, ING1, TELO2, BCKDHA, DISP2, PTPN23, RFXANK, NOL7, CRTC1, EFCAB5, WIPF2, NCOA4, PCBP2, RBMX2, CCDC106, ZNF638, TMTC2, AP1M1, PTCD3, FOXK1, PAGR1, RBM7, FLJ30679, ANKRD34A,
TM9SF2, NDEL1, WDR13, CAPNS1, BBOF1, MYB, ABCF1, INTS3, YWHAH, ORC6, TMEM106B, SLIRP-OT1, CCDC107, PLCB4, CHL1, ZNF462, AGO1, ZFP91-CNTF, PDCD6IP, DFFB, SND1, PKD2L1, RANBP1, STX12, MINK1,
SLC2A1, HEATR3, FLNB, RPS9, PIK3C3, LIPE-AS1, TDRD3, MRPL22, POLR2F, TIGAR, MED18, HMG20A, SPOPL, SIPA1L3, RPL41, ZFP1, RAB18, DORIP1, KAZALD1, KRABD4, CENPS-CORT, CNOT9, CC2D2B, GPR101, MRPS9,
ATF7IP, SOCS4, NUP107, CATSPERE, TAOK2, PRPF6, TMEM120B, CCDC86, CHAC2, NEK8, MEGF8, ASNSD1, ZNF570, AP2M1, ARF1, RTN3, ZFP91, LHX2, POLA1, PHF14, MAGED2, RNF111, OTUD6B, PPME1, PPP1CB,
ABHD13, SNRPB2, ZMAT2, ALDH16A1, JPH4, EIF2A, VSNL1, THOP1, GK2, TMEM69, PRKRIP1, CNKSR2, NIPSNAP3A, SUMF2, CHST12, DAW1, FAM234B, GEN1, SLC35A4, ABCF3, SPAST, ART3, CLDND2, GPX4, PIGV,
ODAD4, MRI1, KAT7, NF1, LOC100131691, MSRA, NAA10, MLX, GEMIN6, MRPS18C, GTF2F2, DOLPP1, C1orf94, PCMTD2, ERGIC3, LINC00881, DCTN5, ZFYVE19, RPLP1, NMD3, DDX19B, DNAJC13, MYL5, TMBIM6, NPRL2,
TMEM181, C2orf69, UCHL3, MRPL30, PPM1B, SLAIN1, BMERB1, SNHG8, ENO4, PGLS, IRX5, KDM3A, TMED11P, PI4K2A, ASPNAT, COX5B, TEX264, SGF29, OBSCN, KATNIP, SLC2A11, U2AF2, FBXO9, HOXC4, NCOA7,
GEMIN2, EIF4B, TBC1D25, SNRPD1, TSEN2, ACTR3, BMP2K, STX4, CDKN2D, MIP, FSD1, KNL1, SART1, TMEM14A, TMEM219, FZR1, TMED3, MPDU1, GPC6, XIAP, ADAT3, MTRFR, METTL14, MATN3, SCAMP4,
MSH2, RNF5, CYB5R4, SHBG, RPS15, MAFG, HBP1, CIRBP, GDPGP1, FRMD8, YEATS4, PDCD4, SDCBP2-AS1, WDR43, SSB, USP38, C14orf119, OTX2-AS1, PPP2R1A, PDCD2L, ZNF567, CCDC171, ACYP2, H2AC19, KBTBD12,
CNOT8, OGT, SETD1A, TDP1, PRMT1, PYGB, RABEP1, CDV3, PPFIA1, ABHD18, FBXO7, APEX2, HOXC5, SENP8, SRCAP, NUDT10, CPB2-AS1, MS4A13, GLE1, ZFYVE16, PALS1, ZBED11, QRICH1, VPS16, MEF2A,
ELP5, CLPTM1, MAPK7, CDKAL1, RAB5IF, NOMO3, CCDC102B, NCAN, ACAD9, TYW1, EBP, MIR4322, NAA35, TCEANC, LAMP5, UPF1, ERMAP, DTL, LDHA, EIF5B, STAG2, SLC16A13, RABGGTB, MSH4, ZAP70,
L3MBTL3, COX8C, DBP, MTG1, GGT6, MGA, CTXN2, COPG1, CCNT2, SPEF2, EMSY, AIG1, GRIA3, HSPA14, PDCD5, NOL3, NOP53, FAM32A, SMC4, PHF7, CNTLN, ARPC1A, SPRTN, MLH1, AATF,
EIF5A, RASSF1, ZNF175, MORF4L2-AS1, NDST2, PNN, CCT5, SAMD8, FUT8, ZMYM1, CDKN2B, CRB1, PARD6B, GMCL1, ATOH1, ZNF473, ROMO1, RTCA, MAPRE3, NDUFA9, GTF3A, WIPI2, ATP5F1D, NTMT1, USO1,
HINFP, EIF2S1, PRPF39, TENT2, SELENOI, AP5S1, PABIR1, TZMP1, OSER1-DT, TIMM21, SLC66A1, KXD1, FMNL1, RABL6, SPG7, WRNIP1, HM13, MACROD2, RPL14, DACT3-AS1, CAPZA2, TARS1, SCAI, TENT5C, MAZ,
NUP50, TMEM135, DNAJC25, ATXN7L2, HSPA4L, SAE1, CSE1L, KCNS2, SNCB, ARMC7, TSACC, CNTROB, USP14, DYNC2H1, DNAJC3, ZDHHC17, BTF3, MSL1, ZNF384, CDS2, BUB3, CCNB1, INPP5F, CCNG2, GPATCH11,
NKAPL, LAMTOR4, GPSM2, APC, IFI27L1, PRP4K, ACOT13, ARMC8, CEP250, BTBD3, NFYA, SPESP1, MRS2, CHD3, CKS2, PINLYP, MLST8, STAG3, TMEM38A, PMS1, SRR, POMT1, SLC35G1, FASTKD2, HIGD2A,
DHRS7B, DYNLRB2, GSE1, ZNF483, PHF3, PAIP2, THAP11, PHF6, SPTBN4, CEP57L1, PCNT, INTS10, HAGHL, PER1, DDX5, DCTN6, RDH10, CBFB, XRCC6, TMEM70, GTPBP8, CRKL, RPL10L, NUP214, STX5,
HASPIN, STIM2, REEP2, INCA1, DACT1, PRDX4, AOPEP, IFNAR1, ZNF271P, FAABTP, LUC7L2, SYS1, RPL5, PDGFRA, RPF1, CBLL2, STRAP, CBR1, RAVER1, TOP1, GTF2I, MAST1, TARS3, SENP2, MYL12A,
SNRNP70, XRCC5, CLIP4, FADS2, DYNLRB1, PPP1R7, MFSD11, BORCS7, ZFP69B, SAFB, KDM8, SLC38A12, TUBG2, GET1, RAD23B, PLEKHA8, TFAP2A, ANKRD37, TECR, CBY1, PCNX3, BRD2, PLPPR1, ARMC2, TMEM106C,
TMEM38B, FOXN3-AS1, VAPB, SMAP2, SSBP4, PIK3CA, MYNN, LRRC43, MAN1B1, C8orf44-SGK3, C19orf67, ZNF382, PPP1R37, PRICKLE4, LRRC42, ZNF81, CKAP2, ZFAND3, SEMA6C, ARL6IP4, NISCH, KIF26A, RBMS3, TDRD7, TSPAN7,
IRF6, SPECC1L, CSTF1, POLA2, SLC35E3, CIMAP3, MRPL32, RAB3C, SNAI3-AS1, MIR4757, PIP5K1A, SF3A2, SUSD6, PTMA, LYPLAL1, ASB10, C6orf136, TMEM170B, GJA9, PGAM1, BCCIP, MCOLN1, SMARCA5, DYNLL1, PSMC4,
ZNF74, ZNF454, MRPS18B, POU2F1, CAPN7, AKAP8L, UBAP2L, PLCL1, SLC6A11, EID1, ZNF546, TIMM29, TTPAL, NNAT, POU3F3, MXI1, MAP2K7, PHACTR4, RBM3, GTF2H5, NDUFA6-DT, MED11, SREBF2, TAF4B, DPYSL2,
LRP4-AS1, NCAPG, GDPD1, MRPL44, TCAIM, RALBP1, KCNC3, MIER1, MIR1908, VASH1, BCDIN3D-AS1, AP1S1, JAK2, PACRG, MRTFB, DUBR, USP54, RPL26L1, TSEN54, PIN4, NUP85, NDUFB4, CBY3, UGDH-AS1, MRPL54,
SEC14L1, ZNF740, POP4, GALNT17, WNK1, LENG8, DKC1, LRCH3, KLHDC3, SEC24C, TEF, TRAPPC13, TMEM237, ICAM5, FOXO4, ATP5MG, EXOSC2, SENP3, PCDH8, CDKL5, C2orf15, SPINT2, AIP, RPRD2, CCDC120,
BROX, PPP4R2, BRSK1, UBB, SUZ12, LINC00028, ZNF646, TDG, POU4F3, CACNA1E, BANP, SLC52A1, HOXC6, CMAS, CLCN5, LOC100506804, TMEM91, CEP192, ROPN1L, PTH1R, LOC100506100, AGFG2, DDX10, MIR181A2HG, PSMA6,
DCP2, PLK4, SH3BGR, EID2B, GOLGA4, NDN, CKS1B, PDIA5, ZNF526, WDR18, ING2, NDUFA3, LOC100130987, NUBP1, CDK10, UQCR10, TRIM71, TAB1, NAA15, ZNF713, DNAJA3, PTPA, SETDB1, INHBB, PDXDC1,
RPL10A, GRIA2, FKBPL, ITFG2, SARS1, RAB8A, SMAP1, SMAD5, RNU6ATAC, DNAJC25-GNG10, PNRC1, RAD23A, HAPSTR1, FAM174A, HNRNPH3, SLC25A31, DNAAF1, RGL1, RALGAPB, PRR7, RFXAP, KIAA0586, CEP15, SLC39A7, NAXE,
LOC100128568, ISCU, ARSG, CACNA1B, PAICS, DDHD2, CNST, PDCL3, EID2, OPA1, CEP85, FOSB, SRP54, PWP1, PFKM, CFL1P1, GMNN, NBEA, TRIM46, DHX8, PHKG2, TMEM182, NOX5, TXLNA, TUBB,
FSD1L, PKD2L2, DIXDC1, PHYHIPL, RPL10, MVB12A, SPDL1, NPAS1, BAK1, CEP295, EIF1, PDS5B, MARVELD3, SLC49A4, NDUFS8, TCF25, SMARCA4, PIK3IP1, TBC1D15, SENP3-EIF4A1, KLHL12, ZNF711, IARS2, WWOX, FANCM,
NICOL1, YTHDF3, HNRNPA1, BRK1, CENPI, AFTPH, BTRC, MAGEE2, RNF43, CDC7, CCS, C18orf54, TNKS2, MED14, UTP11, NEFH, CATSPERD, EML4, PIAS4, SLK, PAAF1, EIF3K, EMC6, CAPN5, RNPC3,
AKAP1, MRPL45, POU4F2, EED, GAPVD1, LSM14B, LOC100506207, HMGCL, PIGX, MAEL, CISD1, DMRTB1, ARHGEF18, UNC50, SLC46A1, OGA, MAGED1, IQCE, DDX3X, SGSM3, MIR3678, TMOD3, UBE4A, LRP4, ENO1-AS1,
LARP7, METAP1D, AP2A1, LRRC1, RAB10, METTL22, FIP1L1, IPO9, PDLIM4, ATF5, ARSK, SNAP29, C8G, PHAF1, ATXN2L, KIF22, ANKRD24, SFR1, POLE4, RPL13A, ELP2, ACLY, EMC2, SPO11, ATP2C1,
TTC3, SEH1L, EXOC3L1, CHMP2B, SFXN2, POU3F2, PIK3C2B, TMEM161B-DT, PCIF1, PRMT5, NAA38, SNAPC1, CDC5L, PIKFYVE, ZNF576, SPICE1, EGLN2, GZF1, RIC8B, TM4SF19-DYNLT2B, MTFR1, RPP38, GSN, SUV39H2, MALAT1,
AGRP, WDFY2, RPS5, PPIA, MIR125B2, JAGN1, CBARP, ECSIT, LOC257396, SLC12A1, ABCA17P, ANLN, NTPCR, SAP18, TAT, BFAR, PKIB, SLC9A5, TLX3, ATXN7L3B, TDRD1, CDC73, PARP2, KDM2A, MT-TA,
MMAA, SERTAD3, YJU2B, ATG7, OSTC, CMC1, CDC42, ABITRAM, MAGED4, ZNF471, SMC5, PABIR3, AHCYL2, AFG2B, RAD51AP1, ASB7, UBTD1, MORC3, PARP3, CHIC1, RETREG2, PITHD1, HACD3, RMI2, AMPD2,
HILPDA, ZRSR2, MORN5, PIP5K1B, PAPOLA, ZFP90, A3GALT2, MEPCE, DPF3, AKAP13, ZNF449, MAPT, SYNGR4, ARAF, SERF1A, C8orf44, POP1, SRSF5, PLS1, DPF2, PPDPF, RHBDD1, CKLF-CMTM1, CCDC61, TONSL,
C5orf24, ARPC2, KCTD16, SEC23B, MEIG1, ZDHHC5, CNTNAP1, E2F3, ABHD5, ASIC1, CHTOP, MOV10L1, SLU7, XPOT, PHF1, USP16, MRGBP, RSRC1, UBN2, SLC23A3, ABHD10, ILF3, DLEU1, PCBP1, C2CD2L,
ITCH, GPR137, ABCD3, SAP30, MIR3610, TRIM28, ZC3H15, DHDDS, RELA, ARMC3, G3BP1, TTC28-AS1, VDAC3, ANAPC16, ACAT2, VAV3-AS1, ZCCHC7, PPIP5K2, SDCCAG8, USF2, FAM151B, CFAP68, TBC1D12, LOC100289230, MED9,
SNAP23, PSENEN, DOK6, ENOPH1, LMNB2, RNF123, PRR19, CACNA1G, ENY2, LIAT1, CHD4, UHRF1, SNX32, SLC68A1, MICU3, USP21, TYMP, LIG3, COX6A2, MED28, ZPBP2, LOC643355, SPACA5, MIR22, BASP1,
HOOK1, CCDC97, PPP2R5A, CPSF3, L3MBTL1, NUDT7, IFT38, CDT1, VAPA, UTP18, GANC, MIR3661, FOXF1, ZNF185, ABCC10, MIR124-1, PCCB, PSMA3, FBL, RABGAP1, AGPAT5, COG6, WDR44, ZBTB49, IFT54,
SLC25A3, SLC30A5, TASOR2, SPRED1, RPL19, RBM10, RNF8, AQP11, POLI, TMEM175, TMEM44-AS1, NDUFV3, LRRC27, EPB41, MRPS12, AXDND1, SELENOT, ALAS1, CPT1C, TBK1, DEPTOR, GPR180, MED25, RAB1B, ZMYM4,
HMMR, DMPK, SLC2A4, KASH5, ADGRB3, WWP1, TMEM50A, MTMR3, KANK1, FAM216A, GATD3, UBE2M, THAP7-AS1, ACP1, PI4K2B, NAPA-AS1, POLR2H, MIR4523, ZNF420, TESK1, ZNF263, DIP2A, TPM1, HSDL2, BCKDHB,
IPO11, NDUFS6, DNAJA1, STK31, DNM1, ARL6IP6, TCF19, PMM2, PAFAH1B1, SORCS3, LUC7L, VPS26B, ERP29, RBM12B-AS1, NPM1, DBIL5P, NCAPH, CCDC18, SLC15A3, TGIF1, YAE1, NARF, ENTPD2, GABARAP, OCLN,
TTLL5, CNPY4, RBBP8, PTGR2, APOM, ABCG1, DHX9, CIMIP6, HSPB9, NDUFAF5
